Organism: Homo sapiens
Source: Enrichr library PFOCR Pathways 2023
Set type: genes read from a pathway figure of a published paper
Resource: https://pfocr.wikipathways.org/

Genes (9):
- ADCY4 (adenylate cyclase 4)
- ADCY5 (adenylate cyclase 5)
- COMT (catechol-O-methyltransferase)
- DRD1 (dopamine receptor D1)
- DRD2 (dopamine receptor D2)
- MAOB (monoamine oxidase B)
- PDE10A (phosphodiesterase 10A)
- PPP1R3C (protein phosphatase 1 regulatory subunit 3C)
- PRKAG2 (protein kinase AMP-activated non-catalytic subunit gamma 2)

Set: PMC2771724 F3
Study: PMC2771724
